Shigella sonnei Ss046: curated Gene Ontology annotations
Source: UniProt-GOA
Evidence codes: EXP inferred from experiment; ISS sequence or structural similarity

cytoplasm (cellular component, GO:0005737)
- frmA (S-(hydroxymethyl)glutathione dehydrogenase): located in, ISS
- trmJ (tRNA (cytidine/uridine-2'-O-)-methyltransferase TrmJ): located in, ISS
- frmR (Transcriptional repressor FrmR): located in, ISS

extracellular region (cellular component, GO:0005576)
- ospG (Protein kinase OspG): located in, ISS
- ipaH9.8 (E3 ubiquitin-protein ligase ipaH9.8): located in, ISS

host cell cytoplasm (cellular component, GO:0030430)
- ipaH9.8: located in, ISS

host cell cytosol (cellular component, GO:0044164)
- ipaH9.8: located in, ISS

host cell nucleus (cellular component, GO:0042025)
- ipaH9.8: located in, ISS

periplasmic space (cellular component, GO:0042597)
- gsiB (Glutathione-binding protein GsiB): located in, ISS

plasma membrane (cellular component, GO:0005886)
- gsiD (Glutathione transport system permease protein GsiD): located in, ISS
- zntA (Zinc/cadmium/lead-transporting P-type ATPase): located in, ISS
- ttdT (L-tartrate/succinate antiporter): located in, ISS
- gsiC (Glutathione transport system permease protein GsiC): located in, ISS
- corA (Magnesium transport protein CorA): located in, ISS
- eamB (Cysteine/O-acetylserine efflux protein): located in, ISS
- leuE (Leucine efflux protein): located in, ISS
- ulaA (Ascorbate-specific PTS system EIIC component): located in, ISS
- gsiA (Glutathione import ATP-binding protein GsiA): located in, ISS

protein K27-linked ubiquitination (biological process, GO:0044314)
- ipaH9.8: involved in, ISS

protein K48-linked ubiquitination (biological process, GO:0070936)
- ipaH9.8: involved in, ISS

protein autophosphorylation (biological process, GO:0046777)
- ospG: involved in, ISS

symbiont-mediated suppression of host innate immune response (biological process, GO:0052170)
- ipaH9.8: involved in, ISS

P-type cadmium transporter activity (molecular function, GO:0008551)
- zntA: enables, ISS

P-type zinc transporter activity (molecular function, GO:0016463)
- zntA: enables, EXP PMID:25132545

S-(hydroxymethyl)glutathione dehydrogenase (NAD+) activity (molecular function, GO:0106322)
- frmA: enables, ISS

S-(hydroxymethyl)glutathione dehydrogenase (NADP+) activity (molecular function, GO:0106321)
- frmA: enables, ISS

S-nitrosoglutathione reductase (NADH) activity (molecular function, GO:0080007)
- frmA: enables, ISS

alcohol dehydrogenase (NAD+) activity (molecular function, GO:0004022)
- frmA: enables, ISS

alpha,alpha-trehalose-phosphate synthase (UDP-forming) activity (molecular function, GO:0003825)
- otsA (Trehalose-6-phosphate synthase): enables, ISS

diguanylate cyclase activity (molecular function, GO:0052621)
- dgcQ (Probable diguanylate cyclase DgcQ): enables, ISS

kinase activity (molecular function, GO:0016301)
- ospG: enables, ISS

magnesium ion binding (molecular function, GO:0000287)
- cof (HMP-PP phosphatase): enables, ISS

phosphatase activity (molecular function, GO:0016791)
- cof: enables, ISS

protein homodimerization activity (molecular function, GO:0042803)
- hemF (Oxygen-dependent coproporphyrinogen-III oxidase): enables, ISS

protoporphyrin ferrochelatase activity (molecular function, GO:0004325)
- efeB (Deferrochelatase): enables, ISS

tRNA (cytidine(32)-2'-O-ribose)-methyltransferase activity (molecular function, GO:0106339)
- trmJ: enables, ISS

tRNA (cytidine(32)/uridine(32)-2'-O-ribose)-methyltransferase activity (molecular function, GO:0160206)
- trmJ: enables, ISS

transaldolase activity (molecular function, GO:0004801)
- tal2 (Transaldolase 2): enables, ISS
- tal1 (Transaldolase 1): enables, ISS

ubiquitin protein ligase activity (molecular function, GO:0061630)
- ipaH9.8: enables, ISS

ubiquitin-protein transferase activity (molecular function, GO:0004842)
- ipaH9.8: enables, ISS
